Organism: Rattus norvegicus
Source: Rat Genome Database Pathway Ontology annotations
Evidence codes: ISO sequence orthology

Genes annotated directly: ISO from SMPDB (5):
Acat1, Bdh1, Hmgcl, Hmgcs2, Oxct1

Pathway: succinyl-CoA:3-oxoacid transferase deficiency pathway
An acidosis caused by alteration in the ketone bodies metabolic pathway due to defects in the 3-oxoacid CoA transferase 1 enzyme.
Identifier: PW:0002549
Synonyms: ketoacidosis due to SCOT deficiency pathway; SCOT deficiency pathway; succinyl-CoA:acetoacetate transferase deficiency pathway
Parent terms: is a acidosis pathway
